Compound: atenolol
Species: Homo sapiens
Database: DSigDB
Evidence: approved drug, ChEMBL activity

Targets (1):
- ADRB1 (adrenoceptor beta 1)
